Organism: Homo sapiens
Source: GenCC gene-disease validity submissions

Genes (1):
- RASGRP2 (RAS guanyl releasing protein 2): definitive (autosomal recessive, ClinGen) PMID:9789079 PMID:15334074; strong (autosomal recessive, Labcorp Genetics (formerly Invitae)) PMID:15334074 PMID:21652673; supportive (autosomal recessive, Orphanet) PMID:24958846; strong (autosomal recessive, PanelApp Australia) PMID:27235135 PMID:27663674; 1 more

Disease: platelet-type bleeding disorder 18
Identifier: MONDO:0014386
